Organism: Escherichia coli K-12
Source: Gene Ontology annotations
Aspect: biological process
Evidence codes: IDA direct assay

Genes annotated directly (2):
- parC (DNA topoisomerase IV subunit A): acts upstream of or within, IDA PMID:8104339
- parE (DNA topoisomerase IV subunit B): acts upstream of or within, IDA PMID:8104339

GO term: plasmid partitioning
Any process in which plasmids are segregated or distributed into daughter cells upon cell division.
Identifier: GO:0030541
Parent terms: is a plasmid maintenance
